microRNA set: protein phosphatase binding (GO:0019903)
Species: Rattus norvegicus
Database: miEAA, GO Annotations indirect mature

microRNAs (20):
- rno-miR-199a-5p
- rno-miR-30a-5p
- rno-miR-350
- rno-miR-24-3p
- rno-miR-30c-5p
- rno-miR-15b-5p
- rno-miR-19b-3p
- rno-miR-16-5p
- rno-miR-200a-3p
- rno-miR-124-3p
- rno-miR-34a-3p
- rno-miR-27a-5p
- rno-miR-17-5p
- rno-miR-181a-5p
- rno-miR-34a-5p
- rno-miR-1-3p
- rno-miR-30b-5p
- rno-miR-222-3p
- rno-miR-221-3p
- rno-miR-98-5p
